# TG(20:3(5Z,8Z,11Z)/22:1(13Z)/22:5(4Z,7Z,10Z,13Z,16Z))

Organism: Homo sapiens
Source: Harmonizome dataset HMDB Metabolites of Enzymes
Set type: metabolite
Association: protein-metabolite associations by manual literature curation
Measurement: association by literature curation

Genes (34):
- APOA1 (apolipoprotein A1)
- APOA4 (apolipoprotein A4)
- APOA5 (apolipoprotein A5)
- APOB (apolipoprotein B)
- APOC3 (apolipoprotein C3)
- APOE (apolipoprotein E)
- CD36 (CD36 molecule (CD36 blood group))
- CEL (carboxyl ester lipase)
- CES1 (carboxylesterase 1)
- CETP (cholesteryl ester transfer protein)
- CPT1A (carnitine palmitoyltransferase 1A)
- CPT1B (carnitine palmitoyltransferase 1B)
- CPT2 (carnitine palmitoyltransferase 2)
- DGAT1 (diacylglycerol O-acyltransferase 1)
- DGAT2 (diacylglycerol O-acyltransferase 2)
- LIPA (lipase A, lysosomal acid type)
- LIPC (lipase C, hepatic type)
- LIPE (lipase E, hormone sensitive type)
- LIPF (lipase F, gastric type)
- LIPG (lipase G, endothelial type)
- LPL (lipoprotein lipase)
- MGLL (monoglyceride lipase)
- MOGAT1 (monoacylglycerol O-acyltransferase 1)
- MOGAT2 (monoacylglycerol O-acyltransferase 2)
- MOGAT3 (monoacylglycerol O-acyltransferase 3)
- MTTP (microsomal triglyceride transfer protein)
- P4HB (prolyl 4-hydroxylase subunit beta)
- PLB1 (phospholipase B1)
- PNLIP (pancreatic lipase)
- PNLIPRP1 (pancreatic lipase related protein 1)
- PNLIPRP2 (pancreatic lipase related protein 2 (gene/pseudogene))
- PNPLA3 (patatin like domain 3, 1-acylglycerol-3-phosphate O-acyltransferase)
- PNPLA4 (patatin like domain 4, phospholipase and triacylglycerol lipase)
- SLC27A1 (solute carrier family 27 member 1)

Link: http://www.hmdb.ca/metabolites/HMDB51113
